MNAT1 (Homo sapiens): relations recorded in MSigDB transcription factor motif sets

MNAT1 has its expression controlled by CEBPG; FOXJ2; HNF1A; LEF1; MYB; PAX4; PITX2.